Organism: Xenopus tropicalis
Source: Alliance of Genome Resources disease annotations
Evidence codes: IEA electronic annotation

Associated genes (1):
- cert1 (ceramide transporter 1): implicated via orthology, IEA based on CERT1 (Hsa), cert (Dme)

Disease: autosomal dominant intellectual developmental disorder 34
An autosomal dominant intellectual developmental disorder that has material basis in an autosomal dominant mutation of the CERT1 gene on chromosome 5q13.3.
Identifier: DOID:0070064
Synonyms: autosomal dominant mental retardation 34; autosomal dominant non-syndromic intellectual disability 34; CERTRA syndrome; intellectual disability, autosomal dominant 34; MRD34; NEDHSF
Parent terms: is a autosomal dominant intellectual developmental disorder
